Organism: Mus musculus
Source: miEAA, miRPathDB GO Biological process mature

microRNAs (3):
- mmu-miR-135b-5p
- mmu-miR-1949
- mmu-miR-135a-5p

microRNA set: epithelial cell differentiation
